Set: regulation of response to wounding
Species: Homo sapiens
Database: Harmonizome dataset GO Biological Process Annotations 2015
Description: Any process that modulates the frequency, rate or extent of response to wounding. (Gene Ontology, GO_1903034)
Link: http://amigo.geneontology.org/amigo/term/GO:1903034
Set type: biological process

Genes (354):
TIPE2 GPX2 HPSE TFF2 TNFRSF11A RABGEF1 IL18 IL4 TNIP1 C1QBP OSM ACOD1 OTULIN CASP1 NTRK3 CFI MAPK13 C3 HMGCR IL17A C1QTNF3 PSMA6 PTPRJ MYD88 PIK3AP1
PTGER4 A2M SOX15 CNR2 PRKCD CD47 CR1 THBS1 CD28 WNT4 GHSR ASIC2 TNFSF11 PLAU TEK GGT1 CD34 IL2 VIL1 SERPINB2 HRG SYK ADORA3 NFE2L2 APCS
INS IL22RA2 SETD6 UBASH3B FGF2 IL12B RHBDD3 PDGFB PLA2G7 IL6 SOCS3 C8A STK24 ADAMTS18 GSN VTN IER3 OMG GJA1 BCL6 GPX4 CD55 SEMA7A PLG CCL3
SERPINF1 DUOXA1 REG3A PDGFRA SLC7A2 TAC1 EDN1 S100A8 JAK2 TNR KLKB1 DUOXA2 PLA2G2A SHPK GHRL STAB2 IDO1 SMAD3 ZP3 ADRA2A CASP12 CLEC4M NLRX1 PPARD TNFSF4
TLR2 IL1B C7 ANKRD42 PTPN2 F7 ADAM8 SBNO2 AHSG CASP5 F2R C6 VAMP7 SELE MAPK7 ZYX IL36R TMPRSS6 APOE CCL5 TLR10 NDFIP1 IL23A TNFAIP6 XCL1
NR1D2 SRSF6 SERPINE2 C8B SPP1 ARFGEF1 IL17F CCR2 APOD KANK1 PLAT PBK CCR7 MTA1 ANXA2 CD59 FFAR4 CFH C2 HBEGF WNT5A TYRO3 BIRC3 CYP4F12 CASK
F11 ASH1L HRAS CALCA TLR4 S100A12 GBA1 AGT CD109 FOXF1 ABR XIAP ADIPOQ SELENOS HYAL2 F2RL1 CYP4F2 NPY5R PLEK RPS19 GP5 APOH CREB3L3 NDEL1 BCR
ADA IL20RB MEFV STAT5A NLRP3 PRKCE PPARG REG3G ACE2 BRD4 STAT5B MMP26 TNFAIP3 FKBP1B PARK7 SERPINE1 ITGA2 FFAR3 VAMP8 CD276 NR1H3 STXBP5 ADORA1 GJD4 USF1
PDPN TNFRSF1B VAV2 LBP IL33R CALCRL TNFRSF1A PRKG1 TEC VAMP2 FCER1A C8G C1QTNF12 PDE2A INSL3 RORA ALOX12 CFP IL10 LYN PTGIS IL15 IL2RA CHID1 PGLYRP2
NFKB1 CASP4 TNFRSF12A CLOCK MYOD1 C1QTNF1 CPB2 SNX4 NT5E S100A9 APOA1 IL21 FOXP1 TNF VAMP3 LTA STK39 TLR7 IL17B RELA BIRC2 PROC NOS3 PIK3CG FOXC2
LBH EDNRA F3 FEM1A KNG1 AGTR1 ENPP4 IL1R1 KLF4 ANO6 SHARPIN PRKCQ IL17RC TLR9 C9 CAV1 IL17RA GATA3 PRKCA PDGFA STX2 GPX1 CTSS PGLYRP1 CMA1
MAS1 IL20 SERPINC1 MGLL IL33 C4BPA SCGB1A1 IL17C KLK8 SNX6 ADORA2B F2 TENT5A THBD TLR3 PLAUR ADAMTS12 NLRP6 PROS1 FOXP3 TC2N CNR1 PSMB4 SCARF1 TBC1D23
SUSD4 CAPN3 SAA1 HCK FFAR2 C5 ELANE ADCYAP1 ZFP36 DUSP10 UACA SCARA5 FCER1G F12 GPER1 OSMR CD46 SELP NLRP1 METRNL PTGER3 CD36 CFB FABP4 PER1
PYCARD HOPX SERPING1 GP1BA GPRC5B PTGS2 IL6ST KRT1 C4BPB EDNRB MVK TSPAN8 SERPINF2 EPHA4 MYLK NLRP12 NOD2 ISL1 ACP5 GSTP1 TGM2 TGFBR2 CX3CL1 EGFR DMTN
MAPK14 CCL24 RREB1 FOXA2
